Organism: Mus musculus
Source: miEAA, GO Annotations indirect mature

microRNAs (225):
mmu-let-7b-5p mmu-let-7c-5p mmu-miR-101a-3p mmu-miR-101b-3p mmu-miR-105 mmu-miR-106a-5p mmu-miR-106b-5p mmu-miR-10a-5p mmu-miR-10b-5p mmu-miR-1187 mmu-miR-1188-5p mmu-miR-1191a mmu-miR-1192 mmu-miR-1195 mmu-miR-1198-5p mmu-miR-1199-5p mmu-miR-122-5p mmu-miR-124-3p mmu-miR-124-5p mmu-miR-1251-5p mmu-miR-1264-3p mmu-miR-126a-5p mmu-miR-128-3p mmu-miR-129-5p mmu-miR-132-3p
mmu-miR-133a-3p mmu-miR-136-5p mmu-miR-138-5p mmu-miR-140-5p mmu-miR-142a-3p mmu-miR-144-3p mmu-miR-145a-5p mmu-miR-148a-3p mmu-miR-149-5p mmu-miR-150-5p mmu-miR-154-3p mmu-miR-155-5p mmu-miR-15a-5p mmu-miR-17-5p mmu-miR-181a-5p mmu-miR-181b-5p mmu-miR-181c-5p mmu-miR-181d-5p mmu-miR-1843a-5p mmu-miR-185-5p mmu-miR-188-5p mmu-miR-1894-5p mmu-miR-1897-5p mmu-miR-1901 mmu-miR-1903
mmu-miR-190a-5p mmu-miR-1933-3p mmu-miR-1934-5p mmu-miR-1946a mmu-miR-1948-3p mmu-miR-1954 mmu-miR-1955-5p mmu-miR-1960 mmu-miR-1964-5p mmu-miR-1971 mmu-miR-1981-5p mmu-miR-19b-3p mmu-miR-1a-3p mmu-miR-1b-5p mmu-miR-202-3p mmu-miR-202-5p mmu-miR-203-3p mmu-miR-204-5p mmu-miR-206-3p mmu-miR-20a-5p mmu-miR-20b-5p mmu-miR-210-3p mmu-miR-211-5p mmu-miR-216a-5p mmu-miR-219a-5p
mmu-miR-21a-5p mmu-miR-22-3p mmu-miR-223-3p mmu-miR-24-3p mmu-miR-26a-5p mmu-miR-27a-3p mmu-miR-28b mmu-miR-28c mmu-miR-291a-3p mmu-miR-294-3p mmu-miR-294-5p mmu-miR-295-3p mmu-miR-295-5p mmu-miR-297a-5p mmu-miR-297b-3p mmu-miR-298-5p mmu-miR-29a-3p mmu-miR-29b-3p mmu-miR-29c-3p mmu-miR-301b-3p mmu-miR-302a-3p mmu-miR-302b-3p mmu-miR-302d-3p mmu-miR-3057-5p mmu-miR-3061-3p
mmu-miR-3065-5p mmu-miR-3074-5p mmu-miR-3082-5p mmu-miR-3089-5p mmu-miR-3092-3p mmu-miR-3097-3p mmu-miR-3097-5p mmu-miR-30a-5p mmu-miR-30e-5p mmu-miR-3106-5p mmu-miR-3110-5p mmu-miR-3112-5p mmu-miR-324-3p mmu-miR-329-3p mmu-miR-33-5p mmu-miR-335-3p mmu-miR-338-5p mmu-miR-339-5p mmu-miR-340-5p mmu-miR-342-3p mmu-miR-343 mmu-miR-344d-3p mmu-miR-344e-3p mmu-miR-344f-3p mmu-miR-346-5p
mmu-miR-3473a mmu-miR-3473b mmu-miR-3473c mmu-miR-3473d mmu-miR-34a-5p mmu-miR-34b-5p mmu-miR-362-3p mmu-miR-362-5p mmu-miR-376b-3p mmu-miR-377-3p mmu-miR-378a-3p mmu-miR-381-3p mmu-miR-384-3p mmu-miR-3965 mmu-miR-3967 mmu-miR-410-3p mmu-miR-425-5p mmu-miR-448-5p mmu-miR-449a-5p mmu-miR-450b-5p mmu-miR-451a mmu-miR-466a-3p mmu-miR-466a-5p mmu-miR-466b-3p mmu-miR-466c-3p
mmu-miR-466d-3p mmu-miR-466d-5p mmu-miR-466e-3p mmu-miR-466e-5p mmu-miR-466f-3p mmu-miR-466i-3p mmu-miR-466i-5p mmu-miR-466k mmu-miR-466l-3p mmu-miR-466l-5p mmu-miR-466m-3p mmu-miR-466n-3p mmu-miR-466o-3p mmu-miR-466p-3p mmu-miR-466p-5p mmu-miR-466q mmu-miR-467c-5p mmu-miR-467d-5p mmu-miR-467f mmu-miR-467g mmu-miR-485-3p mmu-miR-486a-5p mmu-miR-495-3p mmu-miR-509-5p mmu-miR-5101
mmu-miR-5106 mmu-miR-5108 mmu-miR-511-3p mmu-miR-5114 mmu-miR-5121 mmu-miR-5125 mmu-miR-5127 mmu-miR-5130 mmu-miR-539-3p mmu-miR-541-5p mmu-miR-543-3p mmu-miR-544-3p mmu-miR-544-5p mmu-miR-546 mmu-miR-590-3p mmu-miR-665-3p mmu-miR-666-3p mmu-miR-669c-3p mmu-miR-669f-3p mmu-miR-669m-3p mmu-miR-674-5p mmu-miR-682 mmu-miR-686 mmu-miR-690 mmu-miR-692
mmu-miR-694 mmu-miR-6951-3p mmu-miR-703 mmu-miR-706 mmu-miR-709 mmu-miR-7116-3p mmu-miR-712-5p mmu-miR-717 mmu-miR-741-3p mmu-miR-742-3p mmu-miR-743a-3p mmu-miR-743b-3p mmu-miR-758-3p mmu-miR-7650-3p mmu-miR-7a-5p mmu-miR-7b-5p mmu-miR-804 mmu-miR-875-5p mmu-miR-876-3p mmu-miR-876-5p mmu-miR-882 mmu-miR-9-5p mmu-miR-92a-3p mmu-miR-93-5p mmu-miR-99a-5p

microRNA set: chromatin remodeling (GO:0006338)
